GO term: DNA-templated viral transcription
Species: Homo sapiens
Database: Gene Ontology annotations
Description: A transcription process that uses a viral DNA as a template.
Identifier: GO:0039695
Parent terms: is a viral transcription
Aspect: biological process
Evidence codes: IDA direct assay

Genes annotated directly (1):
- DHX9 (DExH-box helicase 9): involved in, IDA PMID:11096080
